GO term: bub1-bub3 complex
Species: Candida albicans SC5314
Database: Gene Ontology annotations
Description: Protein complex that associates with the kinetochores.
Identifier: GO:1990298
Parent terms: is a protein-containing complex
Aspect: cellular component
Evidence codes: IBA biological aspect of ancestor; IEA electronic annotation

Genes annotated directly (2):
- BUB3 (Bub3p): part of, IBA
- BUB1 (protein kinase): part of, IEA
